# NAD transmembrane transporter activity

Organism: Danio rerio
Source: Gene Ontology annotations
Aspect: molecular function
Evidence codes: IBA biological aspect of ancestor

Enables the transfer of NAD from one side of a membrane to the other.

Genes annotated directly (3):
- slc25a17 (solute carrier family 25 member 17): enables, IBA
- slc25a17l (solute carrier family 25 member 17-like): enables, IBA
- slc25a51b (solute carrier family 25 member 51b): enables, IBA

Identifier: GO:0051724
Synonyms: NAD (oxidized) transporter activity; NAD (reduced) transporter activity; NAD+ transporter activity; NADH transporter activity; nicotinamide adenine dinucleotide transmembrane transporter activity; oxidized NAD transporter activity
Parent terms: is a adenine nucleotide transmembrane transporter activity
